NONHSAG032291
Homo sapiens, miEAA, NPInter mature

microRNAs (3):
hsa-miR-296-3p hsa-miR-29a-5p hsa-miR-29b-2-5p
